# cell body

Organism: Rattus norvegicus
Source: Gene Ontology annotations
Aspect: cellular component
Further genes annotated only to more specific terms: 813
Evidence codes: IDA direct assay; IEA electronic annotation; ISO sequence orthology; ISS sequence or structural similarity

The portion of a cell bearing surface projections such as axons, dendrites, cilia, or flagella that includes the nucleus, but excludes all cell projections.

Genes annotated directly (70):
- Ezr (ezrin): located in, IDA PMID:11461930
- Fadd (Fas associated via death domain): located in, IDA PMID:18096138
- Nle1 (notchless homolog 1): located in, IEA
- Entpd2 (ectonucleoside triphosphate diphosphohydrolase 2): located in, IDA PMID:12395323
- Gnb2 (G protein subunit beta 2): located in, IDA PMID:9648884; IEA
- Ptpn13 (protein tyrosine phosphatase, non-receptor type 13): located in, IDA PMID:18096138
- ENSRNOG00000066938: located in, IEA
- Actg2 (actin gamma 2, smooth muscle): located in, ISS (part of mesenchymal stem cell)
- Slit2 (slit guidance ligand 2): located in, IDA PMID:27686659
- Slc18a2 (solute carrier family 18 member A2): located in, IDA PMID:18973576
- Casp8 (caspase 8): located in, IDA PMID:18096138
- Gsto1 (glutathione S-transferase omega 1): located in, IDA PMID:11311527
- Gnb3 (G protein subunit beta 3): located in, IDA PMID:9648884; IEA
- Comt (catechol-O-methyltransferase): located in, IDA PMID:21846718; ISO
- Pitpnm1 (phosphatidylinositol transfer protein, membrane-associated 1): located in, IDA PMID:10022914
- Cacng4 (calcium voltage-gated channel auxiliary subunit gamma 4): located in, IDA PMID:23751177
- Rpe65 (retinoid isomerohydrolase RPE65): located in, IDA PMID:19180257
- P2ry1 (purinergic receptor P2Y1): located in, IDA PMID:12417330; IDA (part of cerebral cortex) PMID:20847060
- Map2 (microtubule-associated protein 2): is active in, ISO | located in, ISO
- Bloc1s6 (biogenesis of lysosomal organelles complex 1 subunit 6): is active in, IEA
- Adora1 (adenosine A1 receptor): located in, IDA PMID:12417330
- Rnf157 (ring finger protein 157): located in, IDA (part of hippocampal neuron) PMID:25342469
- Opn1sw (opsin 1, short wave sensitive): located in, IDA PMID:20209167
- Pitpnm3 (PITPNM family member 3): located in, IDA PMID:10022914
- Csf1r (colony stimulating factor 1 receptor): located in, IDA PMID:19219684
- Gnb5 (G protein subunit beta 5): located in, IDA PMID:9648884; IEA
- Bptf (bromodomain PHD finger transcription factor): located in, IDA PMID:11640947
- Epha4 (Eph receptor A4): located in, IDA PMID:19086003
- Disc1 (DISC1 scaffold protein): located in, IDA PMID:17202468
- Slc2a13 (solute carrier family 2 member 13): located in, IDA PMID:14749729; IDA (part of brain; part of CA3 field of hippocampus) PMID:19607714; IEA; ISO
- Syndig1 (synapse differentiation inducing 1): located in, IDA PMID:20152115
- Cacna1g (calcium voltage-gated channel subunit alpha1 G): located in, IDA PMID:10400082
- Atp6ap2 (ATPase H+ transporting accessory protein 2): located in, IDA PMID:18326551
- Gabarapl1 (GABA type A receptor associated protein like 1): located in, IDA PMID:16650615
- Rnf112 (ring finger protein 112): located in, ISS; ISO
- Gnb1 (G protein subunit beta 1): located in, IDA PMID:9648884; IEA
- Fmr1 (fragile X messenger ribonucleoprotein 1): located in, IDA PMID:17881655
- Cd40lg (CD40 ligand): located in, IDA PMID:25972624
- Kcnn3 (potassium calcium-activated channel subfamily N member 3): located in, IDA PMID:11533126
- Cacybp (calcyclin binding protein): located in, IDA PMID:18506390
- Mapk8ip3 (mitogen-activated protein kinase 8 interacting protein 3): located in, IDA PMID:23576431
- Rab38 (RAB38, member RAS oncogene family): located in, IDA PMID:17043139
- Chaf1b (chromatin assembly factor 1 subunit B): located in, IEA
- Lzts1 (leucine zipper tumor suppressor 1): located in, IDA PMID:12415013
- Mmp3 (matrix metallopeptidase 3): located in, IDA PMID:18629001
- Ptk2b (protein tyrosine kinase 2 beta): located in, IDA PMID:10022914; IDA PMID:15537634
- Enpp1 (ectonucleotide pyrophosphatase/phosphodiesterase 1): located in, IDA PMID:22086174
- Rdh5 (retinol dehydrogenase 5): located in, IDA PMID:19180257
- Rlbp1 (retinaldehyde binding protein 1): located in, IDA PMID:19180257
- Cxadr (CXADR cell adhesion molecule): located in, ISS; ISO
- Acta1 (actin, alpha 1, skeletal muscle): located in, ISS (part of mesenchymal stem cell)
- P2rx4 (purinergic receptor P2X 4): located in, IDA (part of CA1 field of hippocampus; part of microglial cell) PMID:12849743
- Gnb4 (G protein subunit beta 4): located in, IDA PMID:9648884; IEA
- Slc1a2 (solute carrier family 1 member 2): located in, IDA (part of neocortex; part of astrocyte) PMID:9334410; ISO
- Pgrmc1 (progesterone receptor membrane component 1): located in, IDA (part of glial cell) PMID:25390692
- Vim (vimentin): located in, IDA PMID:7879923
- Gjb2 (gap junction protein, beta 2): located in, IDA PMID:11169992
- Rbp1 (retinol binding protein 1): located in, IDA PMID:19180257
- Gabarap (GABA type A receptor-associated protein): located in, IDA PMID:15601949
- Rit2 (Ras-like without CAAX 2): located in, ISS; IEA; ISO
- Tlr2 (toll-like receptor 2): located in, IDA PMID:21971760
- Tacr1 (tachykinin receptor 1): located in, IDA PMID:21611833
- Epo (erythropoietin): located in, IDA PMID:17554621
- Actc1 (actin, alpha, cardiac muscle 1): located in, ISS (part of mesenchymal stem cell)
- Podxl (podocalyxin-like): located in, IDA PMID:11461930
- Ndel1 (nudE neurodevelopment protein 1-like 1): located in, IDA PMID:17202468
- Acta2 (actin alpha 2, smooth muscle): located in, ISS (part of mesenchymal stem cell)
- Daxx (death-domain associated protein): located in, IDA PMID:18096138
- Syt11 (synaptotagmin 11): located in, IDA (part of neuron; part of dorsal root ganglion) PMID:26589353
- Dpysl3 (dihydropyrimidinase-like 3): located in, IDA PMID:16181627

Genes annotated directly: located in, IEA; ISO (25):
Cct5 Pacrg Gng3 Zpbp2 Evx1 Fyn Wdr47 Tmem132e Plxnd1 Gabra5 Cct8 Rack1 Mapk8ip1 Cct4 Gnaz Cct2 Usp33 Gnai2 Naxe Pink1 Cct3 Cct7 Calb1 Tubb5 Gfap

Genes annotated directly: located in, ISO (41):
- Slc12a2 (solute carrier family 12 member 2)
- C4bpa (complement component 4 binding protein, alpha)
- Fcgr2b (Fc gamma receptor 2B)
- Rpl28 (ribosomal protein L28)
- Acot7 (acyl-CoA thioesterase 7)
- Gria1 (glutamate ionotropic receptor AMPA type subunit 1)
- Trpv2 (transient receptor potential cation channel, subfamily V, member 2)
- Gsk3b (glycogen synthase kinase 3 beta)
- Gnaq (G protein subunit alpha q)
- Hspa1a (heat shock protein family A (Hsp70) member 1A)
- Tubb6 (tubulin, beta 6 class V)
- Kcnj10 (potassium inwardly-rectifying channel, subfamily J, member 10)
- Rpl28l2 (ribosomal protein L28 like 2)
- Zpbp (zona pellucida binding protein)
- Cct6a (chaperonin containing TCP1 subunit 6A)
- Cx3cl1 (C-X3-C motif chemokine ligand 1)
- Hspa1b (heat shock protein family A (Hsp70) member 1B)
- Tcp1 (t-complex 1)
- Hspa1l (heat shock protein family A (Hsp70) member 1 like)
- Mapt (microtubule-associated protein tau)
- Septin7 (septin 7)
- Il6st (interleukin 6 cytokine family signal transducer)
- Fabp7 (fatty acid binding protein 7)
- Gnao1 (G protein subunit alpha o1)
- Cd200 (Cd200 molecule)
- Park7 (Parkinsonism associated deglycase)
- Cd3e (CD3 epsilon subunit of T-cell receptor complex)
- Glul (glutamate-ammonia ligase)
- Steep1 (STING1 ER exit protein 1)
- Tubb3 (tubulin, beta 3 class III)
- Dynlt1 (dynein light chain Tctex-type 1)
- Tubb4a (tubulin, beta 4A class IVa)
- Nf2 (NF2, moesin-ezrin-radixin like (MERLIN) tumor suppressor)
- App (amyloid beta precursor protein)
- Stau1 (staufen double-stranded RNA binding protein 1)
- Rpl28l4 (ribosomal protein L28 like 4)
- Kcnc2 (potassium voltage-gated channel subfamily C member 2)
- Braf (B-Raf proto-oncogene, serine/threonine kinase)
- Rps6 (ribosomal protein S6)
- Hdac6 (histone deacetylase 6)
- Tubb4b (tubulin, beta 4B class IVb)

Genes annotated directly: is active in, ISO (4):
- Bmpr2 (bone morphogenetic protein receptor type 2)
- Cyth2 (cytohesin 2)
- Dtnbp1 (dystrobrevin binding protein 1)
- Scn11a (sodium voltage-gated channel alpha subunit 11)

Genes annotated directly: is active in, IEA; ISO (4):
Pip4k2a Stk39 Syn1 Wnk4

Identifier: GO:0044297
Synonyms: cell soma
Parent terms: is a cellular anatomical structure
Child terms with annotated genes: neuronal cell body (853); cell body membrane (40)
